Set: stimulusdependent
Species: Homo sapiens
Database: Harmonizome dataset GeneRIF Biological Term Annotations
Set type: biological term
Association: gene-biological term associations from literature-supported statements describing functions of genes
Measurement: association by literature curation

Genes (10):
BRAP, ELAVL1, FKBP4, NRAS, PAK1, PTGS2, RAC1, SLC25A6, VAV1, VSNL1
